Organism: Candidozyma auris
Source: Gene Ontology annotations
Aspect: biological process
Evidence codes: IEA electronic annotation

Genes annotated directly (1):
- B9J08_001439: acts upstream of or within, IEA

GO term: 3'-UTR-mediated mRNA stabilization
An mRNA stabilization process in which one or more RNA-binding proteins associate with the 3'-untranslated region (UTR) of an mRNA.
Identifier: GO:0070935
Synonyms: 3'-untranslated region-mediated mRNA stabilization
Parent terms: is a mRNA stabilization
